# Rac protein signal transduction

Organism: Mus musculus
Source: Gene Ontology annotations
Aspect: biological process
Evidence codes: IBA biological aspect of ancestor; IDA direct assay; IEA electronic annotation; IGI genetic interaction; IMP mutant phenotype; ISA sequence alignment; ISO sequence orthology; ISS sequence or structural similarity

An intracellular signaling cassette in which a small monomeric GTPase of the Rac subfamily relays a signal.

Genes annotated directly (16):
- Aif1 (allograft inflammatory factor 1): involved in, IMP PMID:10934045
- Dbnl (drebrin-like): acts upstream of or within, IDA PMID:10637315
- Dock5 (dedicator of cytokinesis 5): involved in, IDA PMID:27505886
- Elmo1 (engulfment and cell motility 1): involved in, IEA; ISO; ISS PMID:11595183
- Eps8 (EGFR pathway substrate 8): involved in, IDA PMID:11524436
- Eps8l1 (EPS8 signaling adaptor L1): acts upstream of or within, ISA PMID:14565974
- Eps8l2 (EPS8-like 2): acts upstream of or within, ISO PMID:14565974
- Farp1 (FERM, ARH/RhoGEF and pleckstrin domain protein 1): involved in, IGI with Crk PMID:35676269
- Farp2 (FERM, RhoGEF and pleckstrin domain protein 2): acts upstream of or within, ISO PMID:12351724
- Nisch (nischarin): acts upstream of or within, IDA PMID:11121431 | involved in, IBA
- Rac1 (Rac family small GTPase 1): involved in, IGI with Fnta (part of enzyme-linked receptor protein signaling pathway) PMID:14622576; IMP (part of Wnt signaling pathway, planar cell polarity pathway) PMID:18953410; IBA
- Rac3 (Rac family small GTPase 3): involved in, IBA
- Rhog (ras homolog family member G): acts upstream of or within, ISO | involved in, IBA
- Rhou (ras homolog family member U): acts upstream of or within, IDA PMID:11459829
- Tiam1 (T cell lymphoma invasion and metastasis 1): involved in, ISS; ISO
- Wasf2 (WASP family, member 2): acts upstream of or within, IMP PMID:12853475

Genes annotated directly: involved in, ISO (4):
Abi2, Garre1, Als2, Dock7

Genes annotated directly: involved in, IEA; ISO (5):
Cdh13, Nckap1, Wasf1, Brk1, Cyfip1

Identifier: GO:0016601
Synonyms: Rac mediated signal transduction
Parent terms: is a small GTPase-mediated signal transduction
